# MAPKAPK2 (MAPK activated protein kinase 2)

Organism: Homo sapiens
Source: PTMsigDB
Category: kinase substrate sites curated by PhosphoSitePlus

Substrates and sites (49):
- AATF (apoptosis antagonizing transcription factor): T366
- AGO2 (argonaute RISC catalytic component 2): S387
- AKT1 (AKT serine/threonine kinase 1): S473
- ALOX5 (arachidonate 5-lipoxygenase): S272
- ARPC5 (actin related protein 2/3 complex subunit 5): S77
- BAG2 (BAG cochaperone 2): S20
- BCL2L1 (BCL2 like 1): S62
- BECN1 (beclin 1): S90
- CDC25B (cell division cycle 25B): S169; S323; S375; S353
- CDC25C (cell division cycle 25C): S216
- CEP131 (centrosomal protein 131): S47; S78
- COPS5 (COP9 signalosome subunit 5): S177
- CREB1 (cAMP responsive element binding protein 1): S119
- DAZL (deleted in azoospermia like): S65
- DDX5 (DEAD-box helicase 5): S198
- EEF2K (eukaryotic elongation factor 2 kinase): S377
- GJA1 (gap junction protein alpha 1): S255; S279; S282
- HNRNPA0 (heterogeneous nuclear ribonucleoprotein A0): S84
- HSF1 (heat shock transcription factor 1): S121
- HSPA1L (heat shock protein family A (Hsp70) member 1 like): S241
- HSPB1 (heat shock protein family B (small) member 1): S78; S15; S82
- KRT18 (keratin 18): S53
- KRT20 (keratin 20): S13
- LIMK1 (LIM domain kinase 1): S323
- LSP1 (lymphocyte specific protein 1): S252
- MAPKAPK2 (MAPK activated protein kinase 2): T338
- MDM2 (MDM2 proto-oncogene): S157; S166
- MRTFA (myocardin related transcription factor A): S333; S312
- NELFE (negative elongation factor complex member E): S51; S251; S115
- PARN (poly(A)-specific ribonuclease): S557
- PDE4D (phosphodiesterase 4D): S133
- PFKFB3 (6-phosphofructo-2-kinase/fructose-2,6-biphosphatase 3): S461
- PIAS1 (protein inhibitor of activated STAT 1): S522
- PLK1 (polo like kinase 1): S326; S383
- POU5F1 (POU class 5 homeobox 1): S93; S111
- RBM7 (RNA binding motif protein 7): S204; S136
- RCSD1 (RCSD domain containing 1): S179; S244
- RIPK1 (receptor interacting serine/threonine kinase 1): S320
- RTN4 (reticulon 4): S107
- SRF (serum response factor): S103
- TAB3 (TGF-beta activated kinase 1 (MAP3K7) binding protein 3): S506
- TH (tyrosine hydroxylase): S44; S19; S19; S404; S40; S19; S67; S71; S19
- TP53 (tumor protein p53): S20
- TRIM28 (tripartite motif containing 28): S473
- TRIM29 (tripartite motif containing 29): S550; S552
- TSC2 (TSC complex subunit 2): S1254
- WNK4 (WNK lysine deficient protein kinase 4): S575
- YWHAZ (tyrosine 3-monooxygenase/tryptophan 5-monooxygenase activation protein zeta): S58
- ZFP36L1 (ZFP36 like 1 zinc finger CCCH-type): S92; S203; S54
